Organism: Mus musculus
Source: miEAA, GO Annotations indirect mature

microRNAs (5):
mmu-miR-669m-3p, mmu-miR-664-3p, mmu-miR-467f, mmu-miR-302c-3p, mmu-miR-466f-3p

microRNA set: mitotic G1 phase (GO:0000080)
